# ZFPM1 (zinc finger protein, FOG family member 1)

Organism: Homo sapiens
Source: ChEA3 tissue library, skin
Content: genes co-expressed with the factor in samples of this tissue

Co-expressed genes (300):
GNB2, ZNF777, HSF1, TSC22D4, C8orf82, SCAF1, ZNF865, EPN1, ARHGDIA, CORO1B, REXO1, EVI5L, ZBTB45, MAP2K2, AKT1S1, DAPK3, KLF16, ZNF598, RAB11B, INF2, PPP6R1, TLE5, RAB1B, MGAT4B, SCYL1,
MAP7D1, FZR1, STK11, ZNF205, FKBP8, RABL6, FBXW5, PPP1R12C, NELFB, RNPEPL1, WIZ, ZNF653, PPP1R9B, UBALD1, TOLLIP, DOHH, PITPNM1, PWWP2B, GNA11, HOMER3, MARK4, USF2, LMF2, SORBS3, RALY,
AP2A1, CHPF, CBARP, CIC, STUB1, SBF1, HGS, RNF187, NSMF, MIB2, CSNK1G2, RAB5C, GSK3A, ATP6V0C, SCAMP4, PLXNB2, ADAT3, CDC34, TSR3, MED25, TMEM259, COPE, FBRS, RBM42, ZNF837,
AKT1, ZC3H3, UBE2J2, RAI1, PNPLA2, PNPLA6, MAF1, STARD3, SDF4, CHMP1A, ZNF787, MBD3, PELI3, PDLIM4, PLEKHM2, PPDPF, MLF2, CDC42EP1, PPP2R5B, SLC38A10, SHKBP1, BTBD2, CEP170B, ABHD8, PTPN23,
FURIN, STRN4, GRINA, RELA, DDA1, PLCD3, UBXN6, GIPC1, CIZ1, TP53I13, TMEM184B, LRRC73, RAB35, CRTC1, DVL1, WBP2, SHARPIN, ATG4B, SGTA, KLC2, NUCB1, CCDC124, ZNF316, GIT1, SLC75A1,
TMEM250, YKT6, GPR137, DYRK1B, CENPB, SART1, PHLDA3, ERF, TGFB1, SLC4A2, UBTD1, MED16, PIK3R2, DGKZ, AGPAT2, ARSA, SLC52A2, MOGS, IRF2BP1, CSK, TNRC18, ATP13A2, ZER1, RFNG, CAPN1,
GRN, TRABD, LZTS2, ZNF358, FLYWCH1, ANAPC2, CCDC106, WDTC1, SH3GL1, SEPTIN9, RPS6KA4, SLC12A4, ARL8A, CES2, BCAR1, TBC1D9B, GPC1, PACSIN3, PIEZO1, MAP3K10, TMEM129, ADRM1, GTPBP6, PGAP6, UPF1,
FPGS, ZFTRAF1, XAB2, USP20, NFKBIL1, PIGQ, OTUD5, TBL3, CDC37, FAM89B, NAPA, SRC, AC018755.16, ABHD12, MAPK7, PFKL, MLLT1, ZNF579, OGFR, PPP1R37, RANBP3, RAB11FIP3, SIRT6, TRAF7, SCRIB,
MAPRE3, DRAP1, ABHD16B, SPATA2L, G6PD, CPTP, ZNF524, HM13, SF3A2, FHIP2B, LRFN4, RPL28, PEX6, CDK16, AGAP3, ATG9A, RNF126, STX5, CRTC2, IKBKG, AP5Z1, VPS37C, KIF1C, CSNK1D, PHETA1,
AP2A2, DDX54, ATXN7L3, LRP10, PML, RIN3, LEMD2, TADA3, ARRDC1, FOXP4, MAPKAPK2, ZNF282, NCLN, PPP1R14B, TMEM102, MADCAM1, SZRD1, CACTIN, BAG6, EHD1, CLPTM1, DPP7, ZFAND3, PPP1R18, ZNF628,
CCM2, ENDOG, GNL1, PRKACA, TPRN, WASH7P, ABHD17A, BCL2L1, MAFK, BMP1, INTS1, PFN1, BAX, MGAT1, CDIPT, DLGAP4, IMPDH1, TFE3, SCAND1, SLC39A13, NCOR2, FSCN1, INO80B-WBP1, CAPN15, TMUB1,
NCS1, ABTB1, CD151, SIN3B, ATP6AP1, RNH1, CLPTM1L, FBRSL1, MRPL4, TRIP6, RP4-583P15.15, KEAP1, FAM234A, CCDC61, ZDHHC1, ZDHHC18, CC2D1A, INO80E, MAP2K7, ZNF428, RNF208, PNKP, GNAI2, TUBGCP2, RAD23A
